Organism: Homo sapiens
Source: Harmonizome dataset GeneRIF Biological Term Annotations
Set type: biological term
Association: gene-biological term associations from literature-supported statements describing functions of genes
Measurement: association by literature curation

Genes (21):
- CCR5 (C-C motif chemokine receptor 5)
- GREM1 (gremlin 1, DAN family BMP antagonist)
- ACE2 (angiotensin converting enzyme 2)
- KDR (kinase insert domain receptor)
- TAC1 (tachykinin precursor 1)
- TNNI3 (troponin I3, cardiac type)
- PLAT (plasminogen activator, tissue type)
- NLRP3 (NLR family pyrin domain containing 3)
- NPPB (natriuretic peptide B)
- VEGFA (vascular endothelial growth factor A)
- ADRB1 (adrenoceptor beta 1)
- CRP (C-reactive protein)
- ACE (angiotensin I converting enzyme)
- TNF (tumor necrosis factor)
- GJA1 (gap junction protein alpha 1)
- MTHFR (methylenetetrahydrofolate reductase)
- MEFV (MEFV innate immunity regulator, pyrin)
- ALB (albumin)
- NPPA (natriuretic peptide A)
- APOA1 (apolipoprotein A1)
- CP (ceruloplasmin)

Set: nonischemic
